Organism: Homo sapiens
Source: LncTarD

Negatively regulated targets (1):
- SERCA2a: Heart failure, calcium signaling pathway(-); PMID 31446800

Regulator (lncRNA or gene): DACH1 (dachshund family transcription factor 1)
